oxidoreductase activity, acting on the CH-OH group of donors, NAD or NADP as acceptor
Candida parapsilosis CDC317, Gene Ontology annotations

Catalysis of an oxidation-reduction (redox) reaction in which a CH-OH group acts as a hydrogen or electron donor and reduces NAD+ or NADP.

Identifier: GO:0016616
Parent terms: is a oxidoreductase activity, acting on CH-OH group of donors
Child terms with annotated genes: IMP dehydrogenase activity (1); malate dehydrogenase (decarboxylating) (NAD+) activity (1); 2-dehydropantoate 2-reductase activity (2); alcohol dehydrogenase [NAD(P)+] activity (8); steroid dehydrogenase activity, acting on the CH-OH group of donors, NAD or NADP as acceptor (1); D-xylulose reductase activity (1); indole-3-acetaldehyde reductase (NADPH) activity (1); glycerol-3-phosphate dehydrogenase [NAD(P)+] activity (1)
Aspect: molecular function
Evidence codes: IEA electronic annotation

Genes annotated directly: enables, IEA (25):
CPAR2_110430, CPAR2_200520, CPAR2_203440, CPAR2_203450, CPAR2_207700, CPAR2_601840, CPAR2_601950, CPAR2_806620, GPD1, GPD2, HIS4, HMG1, IDH1, IDH2, IDP1, IDP2, IFM3, LEU2, LEU4, LYS12, MAE1, MDH1, MDH1-1, SER33, XYL2

Further genes annotated to more specific terms (12):
SOU2, SCR2, CPAR2_502770, CPAR2_103670, SADH, ADH1, SCR3, CPAR2_701460, CPR-C1, CPR-C2, IMH3, ERG26
